positive regulation of anterior head development
Canis lupus familiaris, Gene Ontology annotations

Any process that activates or increases the frequency, rate or extent of anterior head development.

Identifier: GO:2000744
Parent terms: is a positive regulation of developmental process; is a regulation of anterior head development
Regulates: positively regulates anterior head development
Aspect: biological process
Evidence codes: IEA electronic annotation

Genes annotated directly (1):
- LHX1 (LIM homeobox 1): involved in, IEA
